Gene set: PANC-03-27
Species: Homo sapiens
Database: Harmonizome dataset Sanger Dependency Map Cancer Cell Line Proteomics
Description: cell line derived from Pancreatic Carcinoma Tumour (Cell Model Passports, SIDM01138)
Link: https://cellmodelpassports.sanger.ac.uk/passports/SIDM01138
Set type: cell line
Association: gene-cell line associations by differential expression of genes across cell lines
Measurement: protein expression by mass spectrometry

Higher abundance (99):
ITGA2, MRPL15, TJP1, RAB5C, DNAJB12, MSL1, ERC2, MACF1, PLCG1, XPO5, CLPTM1, NDUFA9, TAP2, SEL1L, RAB6A, CEP55, TMEM223, MAL2, LDLR, RAB7A, ZDHHC20, FAR1, CD47, FADS2, PUM3,
NCEH1, SPTLC2, NOP9, PHB2, OR4A7P, DSG2, ESYT1, GOLGB1, RNF5, RAP2B, LAMB3, RAB8A, TSR1, REEP5, MRPL48, MAP1B, CANX, LOC105375028, ARVCF, AKAP8, PIR, IRAK1, OCLN, PDP1, TMEM245,
COXFA4L3, CS, GMPPA, PTBP1, SCAMP4, FAIM, ALG5, LIPA, SLIT1, ACAD9, LMO7, GFM1, OS9, PIGR, PHB1, CCSER2, FAM3C, CLPB, HNRNPUL2, TMF1, OXA1L, RAB1B, HACL2, DHCR7, PARD6B,
TBC1D15, GHDC, CGN, GATM, SEC62, TICRR, SLMAP, TBC1D4, ACO1, BLOC1S3, UNC93B1, SLC35B2, RPN1, PLP2, SPTLC1, CYP51A1, ZMPSTE24, ITPR3, AAMDC, ASB7, BAD, FUT8, RIPK1, PODXL

Lower abundance (98):
ABCE1, ACADL, ACTR1A, AEBP2, APRT, ARG2, ARHGEF7, BPNT1, BRK1, CAMSAP2, CASP6, CCT2, CCT6B, CDC27, CDK5, CDK6, CENPH, CLNS1A, CNOT2, CNOT3, CNTRL, COPS4, CXCL11, DCP1A, DCUN1D5,
DDHD2, DHX38, DNAJA2, DNM3, DNPEP, DRG1, EIF2B2, EIF3C, GALK1, GIGYF2, GTPBP1, GYS1, HMMR, INIP, IRF2BP2, ITSN2, KIN, KLC1, LARP4B, LOC101928236, LOC102724603, LRBA, LSM12, MAPRE2, MDN1,
MED27, MYO5A, MYO7A, NAE1, NANS, NCOR1, NDC80, NTHL1, NUDCD2, NUDT3, NUDT5, NUTF2, PARG, PCF11, PEF1, PITHD1, PLEKHA1, PPP1CB, PPP2CB, PPP5C, PRMT5, PRRC1, PSMD9, PTPN23, RAB4A,
RND3, RNF40, RPA2, RPA3, RPS15, RPS28, SART3, SCML2, SEC13, SETD1A, SLC4A1AP, STAT6, TALDO1, TCP1, TRIM28, TRIM56, TRMT1, TSLIG2, TUBB6, TXLNA, UBA3, WASL, ZNF22
